# cyclic-GMP-AMP transmembrane transporter activity (GO:0140360)

Organism: Mus musculus
Source: miEAA, GO Annotations indirect mature

microRNAs (1):
mmu-miR-466l-3p
